Organism: Homo sapiens
Source: miEAA, miRWalk GO mature

microRNAs (111):
hsa-miR-186-5p, hsa-miR-1296-5p, hsa-miR-941, hsa-miR-502-3p, hsa-miR-107, hsa-miR-7-5p, hsa-miR-24-3p, hsa-miR-423-5p, hsa-miR-99a-5p, hsa-miR-652-3p, hsa-miR-10b-5p, hsa-miR-130b-5p, hsa-miR-30e-5p, hsa-miR-378a-3p, hsa-miR-32-5p, hsa-miR-18a-5p, hsa-miR-22-3p, hsa-miR-20a-3p, hsa-miR-877-3p, hsa-miR-1293, hsa-let-7e-5p, hsa-miR-425-3p, hsa-let-7a-5p, hsa-miR-342-3p, hsa-miR-1260b,
hsa-miR-18a-3p, hsa-miR-20a-5p, hsa-miR-3200-3p, hsa-miR-31-5p, hsa-miR-182-5p, hsa-miR-1-3p, hsa-miR-374b-5p, hsa-miR-148a-3p, hsa-miR-125b-5p, hsa-miR-335-5p, hsa-miR-23a-3p, hsa-miR-181b-5p, hsa-miR-27a-3p, hsa-miR-17-5p, hsa-miR-23b-3p, hsa-miR-100-5p, hsa-miR-26b-5p, hsa-miR-149-5p, hsa-miR-101-3p, hsa-miR-30b-5p, hsa-miR-17-3p, hsa-miR-330-3p, hsa-miR-92b-3p, hsa-miR-744-5p, hsa-miR-320a-3p,
hsa-miR-222-3p, hsa-miR-192-5p, hsa-miR-320b, hsa-miR-204-5p, hsa-miR-423-3p, hsa-miR-455-3p, hsa-miR-99b-5p, hsa-miR-185-5p, hsa-miR-503-5p, hsa-let-7c-5p, hsa-miR-375-3p, hsa-miR-328-3p, hsa-miR-331-3p, hsa-miR-19b-3p, hsa-miR-30a-5p, hsa-miR-128-3p, hsa-miR-3176, hsa-miR-193b-3p, hsa-miR-615-3p, hsa-miR-30c-5p, hsa-miR-98-5p, hsa-miR-373-3p, hsa-miR-124-3p, hsa-miR-221-5p, hsa-miR-125a-5p,
hsa-miR-93-5p, hsa-miR-218-5p, hsa-miR-484, hsa-miR-30d-5p, hsa-miR-505-3p, hsa-miR-935, hsa-miR-1226-3p, hsa-miR-16-5p, hsa-miR-378c, hsa-miR-422a, hsa-miR-29a-3p, hsa-miR-215-5p, hsa-miR-34a-5p, hsa-miR-3065-5p, hsa-miR-760, hsa-let-7b-5p, hsa-miR-324-5p, hsa-miR-21-5p, hsa-miR-766-3p, hsa-miR-221-3p, hsa-miR-3622a-3p, hsa-miR-92a-3p, hsa-miR-877-5p, hsa-miR-10a-5p, hsa-miR-1915-5p,
hsa-miR-365a-3p, hsa-miR-361-3p, hsa-miR-769-3p, hsa-miR-636, hsa-miR-29b-3p, hsa-miR-421, hsa-miR-33a-5p, hsa-miR-106b-5p, hsa-miR-590-3p, hsa-miR-183-5p, hsa-miR-155-5p

microRNA set: GO0005840 ribosome
